Set: TG(18:3(6Z,9Z,12Z)/20:5(5Z,8Z,11Z,14Z,17Z)/20:5(5Z,8Z,11Z,14Z,17Z))
Species: Homo sapiens
Database: Harmonizome dataset HMDB Metabolites of Enzymes
Link: http://www.hmdb.ca/metabolites/HMDB53219
Set type: metabolite
Association: protein-metabolite associations by manual literature curation
Measurement: association by literature curation

Genes (34):
APOA1, APOA4, APOA5, APOB, APOC3, APOE, CD36, CEL, CES1, CETP, CPT1A, CPT1B, CPT2, DGAT1, DGAT2, LIPA, LIPC, LIPE, LIPF, LIPG, LPL, MGLL, MOGAT1, MOGAT2, MOGAT3,
MTTP, P4HB, PLB1, PNLIP, PNLIPRP1, PNLIPRP2, PNPLA3, PNPLA4, SLC27A1
